# PHENYLBUTAZONE

Organism: Homo sapiens
Source: Enrichr library DGIdb Drug Targets 2024
Set type: protein targets of a drug or compound
Resource: https://dgidb.org/

Genes (10):
CYP2C9, CYP2D6, PTGS1, CYP1A2, EHMT2, CYP2C19, PTGS2, ALB, PTGIS, CYP3A4
